# division septum

Organism: Saccharomyces cerevisiae S288C
Source: Gene Ontology annotations
Aspect: cellular component
Evidence codes: IBA biological aspect of ancestor

A cell septum which forms as part of the division site and functions in the compartmentalization of a cell into two daughter cells at division. A division septum spans a cell and does not allow exchange of organelles or cytoplasm between compartments.

Genes annotated directly (3):
- CDC24 (Rho family guanine nucleotide exchange factor CDC24): is active in, IBA
- RGD2 (GTPase-activating protein RGD2): is active in, IBA
- RGL1 (Rgl1p): is active in, IBA

Further genes annotated to more specific terms (1):
GAS1

Identifier: GO:0000935
Synonyms: complete septum
Parent terms: is a cell septum; part of cell division site
Child terms with annotated genes: primary cell septum (1)
